microRNA set: negative regulation of actin filament bundle assembly
Species: Mus musculus
Database: miEAA, miRPathDB GO Biological process mature

microRNAs (2):
mmu-miR-142a-5p, mmu-miR-186-5p
